Organism: Homo sapiens
Source: TransmiR v3, ChIP-seq

Level 1: binding at a predicted promoter (5):
hsa-mir-12136 hsa-mir-2467 hsa-mir-4440 hsa-mir-4441 hsa-mir-6859-2

Level 2: binding at a promoter supported by high-throughput data (4):
hsa-mir-4461 hsa-mir-4485 hsa-mir-5000 hsa-mir-5001

Transcription factor: HOXA13 (homeobox A13)
